# TAM-67

Organism: Homo sapiens
Source: Probes & Drugs

Targets (8):
- ALDH1A1 (aldehyde dehydrogenase 1 family member A1): biochemical pActivity 4.53
- CHRM1 (cholinergic receptor muscarinic 1): biochemical pActivity 5.75
- ALOX15 (arachidonate 15-lipoxygenase): biochemical pActivity 4.9
- DRD3 (dopamine receptor D3): cellular pActivity 7.51
- DRD2 (dopamine receptor D2): biochemical pActivity 4.98
- DRD1 (dopamine receptor D1): biochemical pActivity 4.98
- MAPK1 (mitogen-activated protein kinase 1): biochemical pActivity 6.15
- CYP2D6 (cytochrome P450 family 2 subfamily D member 6 (gene/pseudogene)): biochemical pActivity 4.6
